Organism: Nakaseomyces glabratus CBS 138
Source: Gene Ontology annotations
Aspect: cellular component
Evidence codes: IEA electronic annotation

Genes annotated directly (1):
- PIL1 (lipid-binding protein PIL1): located in, IEA

GO term: ascus membrane
A double layer of lipid molecules that surrounds an ascus, a capsule containing the sexual spores in some fungi.
Identifier: GO:0036362
Parent terms: is a membrane
